Organism: Homo sapiens
Source: Enrichr library Rare Diseases AutoRIF Gene Lists
Set type: genes associated with a disease
Resource: https://amp.pharm.mssm.edu/geneshot/

Genes (65):
ZNF462 SCN9A ATF6 FAP ROR2 HOXD13 WNT1 LRP6 PQBP1 SLC2A2 PAN2 ADARB1 ESCO2 TREX1 COL1A1 CUL7 PLOD2 SAMHD1 STK32B PIP EOGT TMEM38B LIFR LRP4 ADAR
BAD CCDC8 TGDS F5 RNASEH2A CTSC IFITM5 EVC2 MMP2 SMO SERPINF1 RNASEH2B LRP10 RIN1 RNASEH2C EVC ASXL2 TENT5A DYNC2H1 COIL VAX1 CRTAP EGF WDR35 DYM
SNX14 COL1A2 FGFR3 SRD5A2 OBSL1 IGF1 PPIB NTRK1 DOCK6 WNT3A STAT5B CHSY1 ANTXR1 FKBP10 PGAP3

Gene list: Temtamy syndrome
